Organism: Mus musculus
Source: miEAA, miRWalk GO mature

microRNAs (2):
- mmu-miR-1a-3p
- mmu-miR-362-5p

microRNA set: GO0050774 negative regulation of dendrite morphogenesis
